hereditary spastic paraplegia 30
Homo sapiens, Rat Genome Database disease ontology annotations

A hereditary spastic paraplegia that has material basis in mutation in the KIF1A gene on chromosome 2q37.

Identifier: DOID:0110781
Synonyms: autosomal spastic paraplegia type 30; SPG30
Parent terms: is a autosomal genetic disease; is a hereditary spastic paraplegia
Child terms with annotated genes: hereditary spastic paraplegia 30B (1); hereditary spastic paraplegia 30A (1)
Evidence codes: IAGP association of genotype and phenotype; ISS sequence or structural similarity

Genes annotated directly (1):
- KIF1A (kinesin family member 1A): IAGP from ClinVar; IAGP from ClinVar PMID:16199547; IAGP from ClinVar PMID:17576681; 19 more
